# NFYA (nuclear transcription factor Y subunit alpha) (part 3 of 9)

Organism: Homo sapiens
Source: GTRD 20.06
Method: at least one ChIP-seq meta-cluster of the factor in the promoter, -1000 to +100 bp from the transcription start site

Bound genes, continued:
ENSG00000206549, TMEM74B, ENSG00000259924, RBM28, AC118755.2, RAB3C, FAM218A, TBC1D10B, GAL3ST3, ENSG00000279692, KCNH6, AL121760.1, ENSG00000267552, RN7SL386P, ENSG00000204055, TMED5, ARHGEF26-AS1, ENSG00000218976, CD55, PRSS30P, GATC, NBPF21P, MOS, AP1B1, SLC25A12,
ENSG00000273154, LINC00229, AC104564.3, AHCYP4, SCAND1, CAVIN3, ENSG00000233170, ENSG00000225981, PRRC2B, TSHR, NKX1-2, DHH-AS1, CFAP99, CSTF1, TBC1D10C, AP1S1, NFS1, EPHX2, AC011481.1, COG3, HSPBAP1, MGME1, SLC16A9, LINC00327, WDPCP,
PCYT1A, ENSG00000273084, AP000547.3, RBMX2, ENSG00000235105, TFR2, AUH, AC022034.4, ENSG00000063587, ZNF674-AS1, FLOT1, RPN2, ZW10, CCT6B, DCUN1D3, STK32C, NUP50-DT, CANX, ENSG00000235559, AC104985.1, TGFA, RNU5D-2P, ITGA2, SLC12A7, NR1H2,
KIF9, BCL9, ILK, ENSG00000264187, TMEM59L, TMEM161B-DT, GSTO1, TRIM17, DYRK2, FADS3, GREB1L-DT, RFX4, ANXA11, AC015871.4, SNHG4, NUP188, SPRYD3, CRYBB2P1, TLX2, SNORD35B, AC079313.2, MTCH2, APPL1, LIMD2, LOC101928389,
SLC44A1, C11orf24, FAM225B, SETD1B, MBTD1, EGR2, HSD17B6, DIABLO, DHX40, DEGS1, ARPP21, EGLN2, AC011474.3, SDR39U1, ADD3-AS1, ENSG00000280285, DGAT2, ENSG00000237879, AP001063.1, AL139288.1, UVSSA, RNU7-140P, SBK1, RBM14-RBM4, ENSG00000269646,
SOX13, TCN1, ENSG00000259098, SDCCAG8, RNF10, BDH2, CLDN18, ENSG00000275666, ABCA7, AL021578.1, TANK, CYP3A52P, CATSPER2P2, ENSG00000267472, SRMS, ENSG00000269037, ENSG00000267059, TRAF3IP3, ENSG00000238279, TMEM67, LACC1, AP006587.1, CUL1, PPARG, NLRP3,
KIF5A, ZGLP1, BLOC1S5-TXNDC5, PCNX3, PKLR, ENSG00000233915, RNVU1-1, WBP1, CSTPP1, H4C11, MORF4L2, AL359555.1, LOC105370532, PLTP, TOE1, ENSG00000279136, SMARCAD1-DT, ZBTB10, SPAG4, NARF, ORMDL3, ENSG00000257643, XCR1, HRAS, ENSG00000273432,
HSBP1L1, SEC24C, IL1RAP, CCDC88C, ENSG00000224167, AP1S2, RPS2P34, ENSG00000259031, RAB29, C10orf143, SCOC, WIZ, SDHD, ENSG00000249494, NUP160, ENSG00000256632, BICD2, HCN1, SERINC2, ENSG00000223812, ENSG00000249881, CEP44, OVOL1-AS1, ERI1, NRM,
ENSG00000181135, CSF3R, ENSG00000232196, FEV, ZCWPW1, RGS2, TBC1D22B, ENSG00000224988, CR559946.2, ZNF12, CCDC51, LAMA5-AS1, ADGRB2, RN7SKP60, DYM, MRPL41, NPL, SLC25A4, ENSG00000215105, ENSG00000267292, AC105415.1, MRPL27, PTGES2-DT, ENSG00000252211, SLC6A16,
FOXO4, NODAL, NFIA-AS1, COQ9, PTPRCAP, TRBJ1-6, ZNF521, RNU6-44P, AL359258.2, MRPS18A, TMUB1, SEPTIN7-DT, KCNIP2-AS1, CCZ1, ENSG00000249141, ELOVL2, ANKRD52, RPS15AP30, AMOT, SFMBT1, AC010761.6, HCK, LINC02168, PTCH1, AC006115.1,
SCN4B, MTHFS, ENSG00000264527, ENSG00000282940, FAM240C, ABCD3, ADAMTS7, CDC40, ENSG00000231650, AC011747.2, ZNF582-DT, SELENOF, KIF5B, ENSG00000229694, LINC02356, FCMR, LOC124901582, ADAMTS7P1, TNS3, SMAD9, EEF2KMT, ELOBP4, ENSG00000238166, FAXDC2, GAS5,
PPIC, LRRC78P, GRK2, ITSN2, RUFY3, RPL30, AC092067.1, NMRAL2P, SUPT7L, PRKX, AC091153.4, ENSG00000253975, PQBP1, ENSG00000225446, MIR10B, ENSG00000253541, COL22A1, ENSG00000275833, DMGDH, SEC22C, BUD13, KRT1, MCC, TRMT13, MUC1,
USP8, AL031674.1, VARS2, AIFM1, ALKBH5, LINC02352, CLINT1, UTP23, MRPL44, A2M-AS1, USP47, ENSG00000277867, ENSG00000224555, USP7P1, RNGTT, NUDT16L1, ENSG00000115239, RNU2-4P, PIP4P2, AC012485.1, ENSG00000257319, NR6A1, GPR12, CCER1, PANK1,
ZNF227, ZNF418, HYI, IGKV1D-43, LINC00654, NEO1, AC084346.1, ZNF641, COL13A1, AC087190.1, SHISAL2A, C16orf46, MCF2L, LOC105371062, KPNB1-DT, PEF1, AC010969.1, LOC124905069, ENSG00000233437, NUP214, ENSG00000267751, CDK11A, ENSG00000259826, EIF2S3P1, RSBN1L,
TES, ABCA13, AL035420.3, CERS2, SNORA77B, ENSG00000280302, MIR5194, PXN, FGF22, NUTM2A-AS1, RN7SKP190, SDCBP2, ZNF439, P4HA1, CHAC2, FUBP3, ENSG00000257065, TACR2, CDR2, TMEM97P1, PPP1R7, AP2B1, ENSG00000236698, RN7SKP115, CCDC40,
PARD6A, MORC2-AS1, IQCN, TMEM141, HIGD1B, SCN9A, TSLIG1, IL4I1, ENSG00000283627, LOC124900536, ENSG00000213205, SERAC1, SPTBN2, FARP1, ENSG00000257878, SNORD1C, MIR1470, FANCA, FAS, ENSG00000220267, CNTRL, LOC124908064, ENSG00000235303, B3GAT1, FABP3,
CEBPE, ENSG00000218027, ENSG00000254610, ENSG00000257526, IGLV4-69, CCDC97, ENSG00000278922, TAPBPL, SOX30, ENSG00000254479, AC009403.2, SDF4, TANGO2, ENSG00000241721, LINC00690, MKS1, SARDH, ENSG00000273472, NTSR2, SBDSP1, ZMAT1, CD226, AC005789.1, CDH20, SLC7A5P1,
MYBBP1A, APOBEC3A, GUSBP1, LRRC2, GANAB, GAA, AC006487.2, IGHD3-10, SIK3, FN3KRP, DNAJB9, FXYD6, ENSG00000170647, PPP2R5C, RNU6-169P, IRS4, POLL, ENSG00000279637, ENSG00000267852, ENSG00000253111, MEX3A, RDH13, ALKBH8, CDKN2B-AS1, PTMA,
AOAH, PTPN6, PFDN4, NDUFB11P1, GEMIN2, LINC00472, KIF26B-AS1, MIR4726, ACKR1, GPS2P2, HADHA, ENSG00000235816, ENSG00000255234, UBL5, MPRIP, MIR125A, AP001372.1, DNAI1, HNRNPU, AC012313.9, TRBV13, PLCG1-AS1, MAP3K4, LYG2, GDPGP1,
GIMAP5, IGFBP2, KLF8, SLC6A12-AS1, ENSG00000225746, WFIKKN1, AIRE, PNCK, C7orf25, ANKRD39, AP005329.3, PIM2, PDXDC1, TFB2M, ADPRM, ENSG00000246095, SETBP1, SLC66A1LP, STAM-DT, KCNJ14, MIR199B, MMP20-AS1, LOC101928881, SLC6A11, CSNK1G3,
CASP8AP2, EIF2B4, IGFBP7, ZNF75A, ENSG00000223723, TSPY26P, XPOT, AC009812.1, DYNC1I1, AGTRAP, CDC34, AL390719.2, LINC01757, LHX4, ENSG00000177776, LARGE1, UNC13A, RPL18AP2, BARX1-DT, KRT81, HPSE, TNFRSF10A-DT, INTU, CDKN2B, AC009509.2,
TENT2, GLCCI1, PIAS3, TUBB6, ENSG00000218418, ENSG00000254929, ATP6V1G2-DDX39B, ENSG00000263343, XIAP, RHOXF1P1, ACAD11, MIR148A, ENSG00000220347, ENSG00000274934, HLA-L, BBS10, RIPPLY2, PLXND1, ENSG00000255330, NEDD9, NUDC, MARK4, AC073517.1, ENSG00000283352, SLC25A45,
HAUS2, UHMK1, TRIO, EFS, GXYLT1, ENSG00000278891, RTCB, AC009487.1, SPTA1, ENSG00000224157, SRGAP1, FGD5-AS1, AC117498.1, ENSG00000238286, AL136295.2, CFAP221, CABIN1, ENDOG, CRYL1, LASP1, MIR1322, ENSG00000248278, KCTD18, RN7SL160P, CREG2,
AC006116.9, SLIRP-OT1, ENSG00000267436, ARHGAP29-AS1, ATP6V0E2-AS1, ENSG00000261333, DHFR2, ZNHIT2, UBTF, P2RY2, ATP5MC2, AL139035.1, DNMT3A, LINC02202, MIR208B, PNPLA6, ENSG00000267662, CPE, FAM20B, AP000786.1, AC112491.1, DRC3, LCN12, CREBBP, COMMD8,
GSG1L, VTI1B, FASTK, ZNF687-AS1, H2AC21, MT1F, MZT1, LRRC75B, ALG11, ANKRD42-DT, NPR3, ENSG00000266296, ENSG00000261242, FCN2, GBA1LP, BCORL1, MIR3665, SNCA-AS1, FMR1-AS1, ENSG00000250247, SF3A2, RBM12B-DT, TUBA3E, LINC01273, ENSG00000256925,
PLEKHH3, CBX5, JTB-DT, AC022966.1, TOR2A, PLSCR4, PPP1R14B-AS1, LINC03040, AC005786.2, NME6, GALNTL6, ENSG00000246323, SNX20, ZNF778-DT, ENSG00000230796, EIF2B2, EMX2, EP300-AS1, EME1, ENSG00000254314, ZFYVE28, MAGI2, ENSG00000225402, ENSG00000248050, WDFY3,
AC008438.2, LOC124905119, TSHZ3, ANKRD33B, CD274, NPW, DENND4C, RNF103, CYP46A1, PHF8, ISL1-DT, LOC105372068, DEDD, TTC34, AZU1, STAR, IL1RN, ZNF621, CRIM1, ENSG00000249421, ZNF74, CASC3, LCN8, ATP5MFP1, PRKCQ-AS1,
ZBTB22, NLRP12, ENSG00000260584, CASC11, RANBP9, ENSG00000255838, SRP9, AKAP7, MPPED1, PICALM, ENSG00000267303, AL162713.1, LINC01072, PLEK, MEF2C-AS1, LOC124900375, AC017104.3, ENSG00000242908, TSPAN32, ZNF333, ENSG00000271134, TRAV3, AL592424.1, CACHD1, NIPAL2,
ZNF81, CCN4, RIMBP2, ENSG00000257221, SPACA1, AL390294.1, ENSG00000257405, SLC12A1, MON1B, RGS1, C11orf91, ST6GALNAC2, FGF12-AS2, ENSG00000255595, PYGB, SLC8B1, TOX-DT, HTRA3, LRP10, ENSG00000237653, PHACTR2, SSBP1, LOC105373496, GLG1, CLPS,
MEGF8, ELF4, AC093459.1, SLC14A1, CBLB, AC019103.1, PBX2, LRRC71, AC090589.3, CFAP65, AP000894.3, LST1, CLGN, KRIT1, ELOVL7, ENSG00000145391, LOC390846, CRIP1, GRP, FOXP4-AS1, ATP6V0E1, LENG8-AS1, HGF, GSN, AL109811.2,
RPL4P6, OPRD1, CXCL12, FBRS, CAMSAP3, RAB3IL1, SIRT7, XKR5, C2CD4B, ZNF570, NKAIN4, PSMG3, TRAV4, AC005920.4, SENP8, LYN, ACVR1C, AC009163.7, CRISPLD2, ENSG00000233410, RPS3AP32, TM4SF18-AS1, RPL36, PITPNC1, LRP12,
ACP2, ENSG00000278993, SF3B5, OTUD3, ISM2, BARD1, LINC03234, HAP1, CHD6, METTL18, RPL12P7, AC121757.1, SEH1L, TMOD3, AL162171.1, RPAP1, RHBDD1, ENSG00000235189, PRR29, IDUA, AC011500.3, DPYS, COQ6, VPS26C, MED12,
UMAD1, AC026458.2, GEN1, RFX3, ENSG00000215117, TLN2, TSPOAP1, ENSG00000214041, PSMG1, SETDB2, ARL14, LINC01785, RGS11, ENSG00000280143, ENSG00000256943, AL359317.1, RIIAD1, HK1, RNF113B, LINC02610, C19orf38, KIAA1191, STUB1-DT, DHX15, B3GNT4,
ENSG00000271119, PSMD11, EXTL1, FERMT2, OPN1LW, SLC17A9, UBOX5-AS1, ENSG00000269711, PEG3, USP44, TUBGCP3, SEL1L, CNN2, C1orf167-AS1, TAFAZZIN, TRABD, MIR4498, AC007375.3, GYG1, ENSG00000232757, ENSG00000235036, SCD5, CXCR3, IGFBP3, CFAP251,
TNFRSF25, ARMH3, MAP2K5, ATOX1, LINC00240, FAM131C2P, LOC101928295, AC020914.1, ENSG00000280340, ABCC11, ZNF252P-AS1, SIRT2, HIVEP2, AC120498.10, BAD, MIR615, ENSG00000234871, SUCLG2, GPR83, ZNF510, ENSG00000260123, ZNF22-AS1, KCNJ2-AS1, GRM6, ARL11,
ENSG00000215838, EMILIN3, PRSS23, LOC124900311, TOGARAM1, ENSG00000265257, ENSG00000254762, NIPAL3, AC005329.2, ZKSCAN4, TFEB, RASAL2-AS1, NPFFR2, MBOAT2, ENSG00000268163, ENSG00000270761, PILRB, HDHD5-AS1, AEBP2, AC134349.1, ENSG00000270666, ENSG00000272994, AC018552.2, MIR5582, ENSG00000259522,
PIAS2, LOC101929657, PRSS38, PSMF1, EML2, NMNAT2, AHCY, ENSG00000259843, RNA5SP148, MEOX2, NOAZFP, IGDCC4, BTBD6, RGS17, ENSG00000185168, CLEC20A, RNF217-AS1, AC034206.1, SLFN12, SDHAF3, AC090559.2, AR, CCDC134, ENSG00000260352, ATP8A1,
BACH2, TNFSF14, SCGB3A1, ANKRD9, BCL7A, RPL7A, ENSG00000233962, RNA5SP532, SNORD2, ADRA1B, KHK, LRRC45, PAFAH2, YAE1-DT, AL109837.2, LOC400347, PXMP4, SFPQ, SNTG1, DUSP6, BZW1, ASB18, ENSG00000258230, CRACR2B, LINC01694,
CMTM5, GRK4, ENSG00000224040, PEX2, FBXO24, KIAA0319L, IGLV11-55, KRT73-AS1, CHIC1, SCARNA20, MAPK8IP3, HUS1B, CACNA2D2, ENSG00000219294, KIFAP3, ENSG00000283563, AJUBA, RRP7BP, CDC5L, POLR2C, CYCSP2, ZNF14, HTR7P1, ENSG00000181222, BTN2A3P,
LCN2, ENSG00000234274, BTN1A1, ENSG00000237054, SLC39A12, EMP3, ENSG00000260469, PPFIBP2, SNAI3-AS1, PCSK4, ENSG00000273217, ENSG00000267385, STARD5, CACTIN, GPR142, CEMP1, LOC101927572, GRM5P1, TNFAIP8, EPHA4, TTF2, BLK, EIF3D, PCDH10-DT, RNU6-8,
CRPPA, CBLN1, ENSG00000260174, ENSG00000249189, ENSG00000230641, AC003965.2, NREPP2, STAG3L5P, AF038458.2, ENSG00000228848, TMEM215, WDR44, BRAT1, RBM44, CT70, ENSG00000245526, POLD1, OIP5-AS1, ATP6V0D1, C18orf54, SYPL1, KCNMB3, CCDC184, DTX2, RPP14,
ITIH5, PSME3IP1, RAN, C6orf141, ENSG00000225760, LOC105375903, TIAM2, FZD9, PEX7, PPP1R12A, PTGER1, C17orf113, SLC2A12, ZNF207, HMGB2, FCGR2A, ENSG00000253383, DPY19L2P2, N4BP2, HSD11B1L, AP003031.1, GDE1, KYAT3, KMT2A, MBLAC2,
PGAP1, SLC7A4, DNAL1, XPO4, GALNT4, NTN1, LCE3A, TMEM63A, ENSG00000255669, KIF7, CEP164, METTL15, ADAMTS9, CES1, WDR13, GGN, PIK3R4, LYSMD4, ERP29, PMS2, ENSG00000218586, ENSG00000253549, AC110288.1, CDK5R2, LOC100507384,
PRKCQ, MIR7153, ARIH2OS, ATP5F1B, SUSD4, CKS2, NHERF1, DDX5, AC093503.1, ZNF260, ENSG00000255050, H3P1, AL590235.1, MIR4689, POU5F1, SLX4, TMEM63C, ZNF497, RNU7-141P, RIPOR2, DENND2C, ENSG00000268751, LOC124903567, NUTM2B-AS1, PRSS53,
RBM4, ENSG00000280161, OTUD5, AC004839.2, GFER, DOK6, MEGF6, IFI6, RIF1, FOXD3, FMR1, RN7SKP70, PRMT8, SPOUT1, ENSG00000253777, ENSG00000196951, SAMD9L, PMS2P7, CHMP1B2P, RAB8B, CNTROB, PCGF3-AS1, GNAT2, AC009041.4, FAM8A1,
TRPC3, PLCG1, ENSG00000225407, MESP2, MEA1, LNC-LBCS, RN7SL555P, TOP1, RPL41, SIM2, NGF, DEAF1, OPALIN, SNRPA1, KLF6, OXGR1, RPL30P3, ITPKB-IT1, DBNL, PLK5, USB1, AC073842.2, ENSG00000255519, STMND1, ENSG00000275386,
DCAF12, ICAM1, PELI1, MTUS2, RNU6-1262P, LOC107984010, UROD, H2BC8, KIF2C, NT5E, UBE2F-SCLY, AKT1S1, ZNF618, CLPB, ABRAXAS2, VPS11, SLC49A3, RILPL2, F10-AS1, SNORD42B, TASOR, RFNG, C1QTNF1, AC016229.1, GRM4,
SYP, ARHGEF40, LOC105370455, GLRX2, CHTF18, TM9SF2, ENSG00000225513, CSF2RA, TAP1, ENSG00000235072, KRTAP16-1, TMEM185B, ENSG00000177855, NOB1, AL132712.1, RASGRP3, UBE2N, IK, APBB1IP, TREX1, AL591178.1, CCDC117, HEXB, CDC42SE2, LOC105370969,
DDB1, AL157888.1, KCNK4, FAM110A, PHAX, IGHJ2P, DCDC1, TAF7L, MIR3150BHG, HOXC13-AS, PCBP1, SNORA16A, ERCC6L2, RNU6-103P, ENSG00000233073, DNAH7, SOWAHC, LINC00652, AC023300.1, ADAMTS12, MORC3, CSPG4, ENSG00000229107, MT1H, MFNG,
TKT, LOC643381, AMZ2P1, ENSG00000273961, C2orf92, ENSG00000276229, ENSG00000266718, MTAP, CENPT, RMND1, KCNK2, ENSG00000253677, USP9X, SLC6A17, AC012313.7, MIR449C, GPC2, STAM, ENSG00000230079, SLC22A3, FCN1, BTBD18, ATP6V1G1, ZC3H12C, ZFP36L1,
EMC4, RAB10, CFAP57, ST3GAL3, ANKRD20A5P, SYNCRIP, C3orf49, PFKL, CFAP300, FPGT-TNNI3K, AC025287.2, MAZ, PHKG2, PGCKA1, NRP1, ZNF610, RN7SL50P, SEPTIN6, GADD45GIP1, ZNF184, PLA2G7, FAM228B, UBB, SERINC1, ENSG00000229358,
UBE2L5, MTMR14, MAP1LC3A, EDF1, FLII, ZNF440, ZNF594, SNORA50C, ENSG00000256108, EIF4EBP3, ZNF48, CDK9, TMEM258, DLG3-AS1, APEH, ECHDC2, ZNF438, IL12RB2, AC015849.2, IQSEC1, PLEKHM2, ZNF354B, DNAJC7, ADAM5, NUDT2,
DUSP19, SMAP1, KNOP1, RWDD2B, CCDC157, LPGAT1-AS1, PLPPR2, AL451069.2, SUPT5H, OBSCN-AS1, NFKB1, C1S, KLHL34, ENSG00000244167, NUP153, AC004233.2, PRR19, PIGF, VANGL2, IFIT5, POU2AF3, AC134312.4, ZBTB7B, ABHD1, ENSG00000255111,
LINC02175, RPL22P19, PEX11G, LINC01987, PRKCD, KANK4, SLC4A8-AS1, ASXL1, PRIM1, ZNF133, MAP3K1, AL121829.2, POP1, PRXL2B, ENSG00000230227, ZNF449, FAM181B, TNPO2, HR, TJAP1, AC016257.1, AC026124.2, KIAA1549, NMBR, KHDRBS3,
C4orf46, PIK3CG, KCNN3, HMGB3, SLC52A3, KIF21B, LOC100131496, AC020658.5, RRM2, CYP51A1-AS1, GPR132, PIK3CD-AS1, CD109-AS1, UBXN1, PLAUR, ENSG00000266933, GRB14, ST7L, SDHAP3, SNORD84, MIR584, RYK, AC121338.2, ENSG00000255198, NDUFA13,
RIMS4, RESP18, FBXO6, ABHD5, ENSG00000279601, ETFRF1, ENSG00000269514, AFTPH, SYS1, TIGAR, SERHL, MGA, Z99774.1, AC016773.1, SLC30A7, POU6F1, LARS1, MANSC1, S100A16, IQSEC3P2, AC013356.3, PDK1, KALRN, RAI1, TKTL1,
SELENOT, ARMC3, ENSG00000236939, H1-4, SNORA74A, FGF4, EEF1E1, FBH1, COA6-AS1, NRIP3-DT, USP35, LRIG3, TTC33, TLCD2, PAFAH1B3, SCN3A, LRCOL1, ENSG00000257512, NME2, HAND2, SHISA2, CMC4, H2BC21, ZNF534, KAT5,
ATP6V0A2, CYP2T1P, ENSG00000254702, KAZALD1-DT, AL157400.3, ENSG00000274562, RPL6, LOC105376412, PRP4K, RETREG1, ATG9B, INHBB, RSF1, L3MBTL4-AS1, SLC22A11, FANCI, BBS7-DT, GRB7, TM9SF1, FAM120A, MIR6728, SMO, ADAM17, ZNF211, ENSG00000227175,
HHATL, TGDS, ENSG00000204434, ATAD3A, ENSG00000237782, BRD7P1, ALKBH3, COLEC12, ENSG00000174678, GALNT12, GAS1, AMBRA1, FYCO1, ENSG00000271938, RNA5SP305, ZSCAN25, VPS8, SDHA, TRAJ31, ZSCAN9, LINC00351, CCN1, PRR14L, AL355816.1, JMY,
LIG4, BRWD3, ZNF76, STRN4, KRT18P14, ENSG00000226054, EMC3, MIR4257, BST2, ANKRD7, SYT10, LINC02454, HENMT1, THSD1, MAML2, MAPK12, APOL2, SCARA5, AL049874.3, CLPSL2, RPL23AP91, PRR22, HSDL2, LAMC1, FNDC1,
PLXNB1, AGBL5, COQ10B, SYCP2L, DLX4, GABPB2, AOX2P, AC008738.5, NOTCH1, TMEM201, PRDX3, LRRC46, ASB10, PHF20, ENSG00000273618, CLDN4, RAB33A, TICAM2, KAT7, ENSG00000229970, ANTXR2, SC5D, ENSG00000200379, KRTAP5-5, RBM27,
KIF4A, DSE, HMSD, AC018616.1, FGD4, CDC16, CYP2A7, LETM1, NUP93, RNU1-32P, ENSG00000280163, SMC1B, FAM50B, INA, CDKN3, RN7SL350P, FKRP, FUT9, FAM117A, EGLN1, MCTP1, CERS6, RAPGEF6, MIR1972-1, ZNF687,
COX18, AL022322.1, CTNNBIP1, CDH24, RPS5P5, BLTP3B, RNF150, MBNL3, LOC105372480, CCDC32, ENSG00000269303, FNDC10, KLHL32, CNOT7, SHISA4, SDC1, TMEM167B-DT, TNFAIP3, ENSG00000234695, LRP5L, PWWP2B, ENSG00000264970, ENSG00000232098, LINC01376, SLC25A51P4,
HOXA13, HINFP, TMF1, AMFR, SPO11, CCDC83, ENSG00000244676, ENSG00000226747, SLC27A6, TFDP1, ACTN2, ZNF467, LINC00304, ENSG00000263212, ITPR1-DT, STAB1, ZC3H7B, LDLRAP1, BPNT1, BIRC6, GALT, DNAH2, RTN2, CAAP1, OSBPL1A,
RPL32P23, MIR662, ZNF552, PTCD2, RELCH, ATXN7L2, AC132872.1, MCRIP2, EARS2, MICOS13, RNASE3, ANKRD13B, AC007448.3, ZNF138, ENSG00000254013, GCA, WDR36, ZNF182, ENSG00000182351, MEAK7, TMTC4, E2F6, TNS1, CATSPER2, AL359711.2,
MYO1F, MVD, ENSG00000258924, PES1, ENSG00000267282, AP001198.2, GPR89P, SLIRP, PADI3, MCM5, HBQ1, TH, RSAD1, LIN28B-AS1, ENSG00000259275, VSIG10L, PTGES3P5, PDCD5, SPG11, MESP1, EXOSC2, SEPTIN7P13, ANKRD33BP1, ENSG00000176043, ENSG00000253981,
TLCD4, PTH2R, MBNL2, UTP15, RUFY1, SAPCD2, RPH3AL-AS1, EMC1, VRK3, LNX1-AS1, PNN-AS1, CST3, SDHAP4, TBC1D5, DIMT1, ARHGEF3, SNORD116-25, PCYT2, CCDC69, AC245140.2, ENSG00000277922, RELN, MORC1, MRPL43, LINC00680,
SPNS2, ACADL, ARMC12, MIR1289-1, APOB, TPRKB, BCRP2, LOC124901995, TRMT10C, MIR596, ENSG00000255551, EML4, MLXIPL, C12orf43, ENSG00000278862, AUNIP, TRIM8, AIDAP2, ENSG00000227586, CDK18, ZNF836, ENSG00000283143, AC127459.1, NRBF2, ENSG00000260249,
ARHGEF1, RNU6-486P, LIMCH1, CDA, INSIG2, LOC124903750, NDUFB3, PEX3, UBL4A, MBD2, NMUR1, GPR37L1, DSCR4, AC091045.1, AC012368.1, AC091027.1, COX10-DT, IKBKB, GABPB1, LRRC37B, CTBP1-DT, TBX6, ATL1, PLEKHO2, CHRNG,
ACTG1, TM4SF19, EGFL7, ENSG00000177418, PCDHGB1, LOC101927018, LINC02210, POLG2, MIR3185, RPL36P17, ATF7-NPFF, ENSG00000173366, KDM5A, ZNF540, ZBED4, CHRM3-AS2, EIF4G2, CYP4F36P, ZBTB42, MTARC2, CCDC144NL, FHIP2A, LINC02739, LMX1B-DT, OCIAD2,
RGS10, MIR4695, BRD9, RPL36A, LZTS3, LINC01003, NAT1, GVQW3, XRCC3, B3GNT8, TRIM26, ENSG00000278404, ENSG00000213434, TRIP10, ENSG00000232389, PCDHGB2, SNHG32, GRAP2, AC135048.3, ENSG00000249330, NCR2, LINC02285, LOC101929488, ZNF713, RNA5SP45,
PLAC8, ITGB3BP, KCNF1, LOC101929566, ENSG00000231245, SCAF4, PRMT3, COBLL1, GPR108, DDN, MDC1, ENSG00000213184, ENSG00000257545, SMIM29, GAB2, TMEM102, DHDDS, UBE2L3, TMEM235, HAUS5-DT, AC091062.1, MKRN3, ENSG00000273674, SNRPB2, ENSG00000231027,
ENSG00000215177, THAP12P3, ACAP3, ENSG00000246263, PRAF2, ATPAF1, PELI2, UFC1, TMCC2, CSRP1, PSMA4, PIMREG, KRT8, ENSG00000261215, ENSG00000142539, WDR77, LINC01427, MT-TY, PIAS4, MARS1, AL359397.1, SASS6, AL031767.1, TUBA8, HDAC5,
ADCY7, DIPK1A, PRIM2, MRM3, MIR3190, AC013564.1, RGS9, C5orf52, PC, MAPK14, ENSG00000236456, PLEKHM3, NSUN2, TERF2, MOSPD2, PCDHAC1, MXRA7, TCIRG1, MRM3P1, TMEM109-DT, AC147067.1, TAS2R8, ENSG00000254966, UGDH-AS1, GRHL2,
CPVL, CNKSR2, PRDM16, AC067960.1, ZNF135, FOSL2, RNU6-696P, AFMID, SMYD4, POLR2F, ULBP3, LMBR1L, MIR338, ENSG00000256861, SACK1A, KRCC1, FRS3, SFXN5, ENSG00000227589, SUCLG1, ENSG00000283659, AL590787.1, RPP30, EPC1, KASH5,
TNNI3K, ERF, MRPS23, FYTTD1, NUP155, KCNJ3, TRAJ10, ASB16-AS1, MEGF10, DSEL-AS1, PRKG2-AS1, AC004982.1, TP53I13, ENSG00000225028, MIR4540, TPR, UBC, AC092944.1, TLX3, INGX, AF129075.2, TMSB4X, ENSG00000225811, MSANTD2, ZNF706,
HES1, HEG1, LOC105371508, KCNB2, ZNF70, TAF4B, NBPF1, EMID1, AP002433.1, KCNJ11, AL672277.1, KDM7A, SPECC1, ADRA2B, ENSG00000267261, EXT2, DEFB121, NOS3, ZCCHC10, RPL34-DT, ZNF646, ENSG00000225813, IL13, ENSG00000248118, CLYBL,
RNA5S17, DENND3-AS1, MRPL4, WRAP53, RNU6-993P, CHMP2B, ENSG00000225552, ENSG00000214825, ENSG00000259171, MUC3A, ENSG00000258859, MRPL24, KRT18P29, ENSG00000254332, ENSG00000232480, WTIP, GOLPH3L, AC016590.1, SYF2, MAVS, FERMT3, LINC01140, PBK, ZNF576, ZNF804B,
RASSF8, MSRB2, FAF2P1, RN7SKP113, TXN, LAMTOR5-AS1, SMG1P3, ENSG00000271370, AP000282.1, TXNL1, ENSG00000232142, LOC100422526, ENSG00000264644, NAGPA-AS1, TXLNGY, UBE4A, GTF2H3, POMK, RRAGD, RBFADN, ADCYAP1, ZNF662, IGSF8, ENSG00000270680, GPR75-ASB3,
PREP, IRF2-DT, METAP1, IGLV3-7, DNAJA2-DT, LUZP1, SLBP, PPP2R5CP, RAB21, ENSG00000246627, ENSG00000215158, NYAP1, TIPRL, ENSG00000258186, CRLF1, MCM4, SH3PXD2A-AS1, NQO1, SNHG3, AL645924.1, INSM1, PIK3IP1, ZSCAN2, ENSG00000250243, ENSG00000188459,
C11orf68, AL357054.4, TNFRSF18, MTSS1, TMEM69, ESPN, MGAT4A, TOM1L2, ANKRD18B, MRPS31P5, NCAPG2, RTL8B, PDGFA, TADA2B, DCP1A, ZNF853, TTC8, LEFTY2, KLHL21, AC110285.6, TAF6L, GPN1, CD82-AS1, POLR2I, ANKRD11-DT,
CMIP, NPHP3-AS1, KRABD3, LRP2BP, LNX2, COL18A1-AS1, MPC1, UROS, AKAP13, C9orf40, PCOLCE2, RN7SL685P, LMF1, TMEM190, ENSG00000224616, MIR5188, CRTC2, CRHR1, PARLP2, PITPNA, GNG7, PIP5K1B, MT-TR, AC011374.1, SH3GLB1,
ABCF3, PLVAP, ATP6V1D, RABL6, RETREG3, CFL1, CPNE2, M6PR, MOGAT1, VPS33B-DT, NXPE1, ETNK2, NHLRC2, GGA2, PLD2, WDR25, H6PD, AC132217.1, ENSG00000271853, AC020928.2, CFP, PAQR5-DT, PLPP7, KCNK6, AC079610.2,
SH3BGR, IL5, TFIP11, AL807752.5, MAN1B1, WDR75, RIGI, DHX30, ENSG00000242244, LOC100287856, STYXL1, MIR5708, DHRS3, DDX24, WNT10A, AC099567.1, ENSG00000233483, TMEM92, P2RX5, LRRFIP2, MMP9, C6orf132, RPL18AP16, ENSG00000283224, ENSG00000226745,
VSX1, ENSG00000275674, PPP1R37, LINC00355, ENSG00000249650, ZNF688, AC073578.2, SPIRE2, SIVA1, MIR8077, EFCAB6, FAM174A, IFT70A, LPO, HMGN1P12, HOMER1, SYN1, CKMT2, AC009061.1, EDN1, IL17RA, MIR3936HG, AC074327.1, RAB40C, ENSG00000250762,
PIPOX, H2BC27P, GINM1, ADAD2-AS1, ZNF56P, RASSF3, ENSG00000215478, ATR, AP000894.4, DIPK2A, CETN3, CDC123, EVI5, RASL10A, SMG9, GPCPD1, INSIG1, EPHA1, ENSG00000229792, AC097724.1, ECM1, TGFB1I1, VASH2, TMEM9B, ENSG00000271959,
RABGAP1L-DT, CDC42EP2, AP003396.3, CHD1L, TSLIG3C, SELENOM, SYT8, ENSG00000255257, ENSG00000260285, SNX10-AS1, SYT16, MIR6871, PHACTR3, DUX4L34, ATP8B2, OLFM1, ARHGAP19, ZNF775-AS1, ENSG00000283460, STK32A, CHMP1A, AC025580.3, CIMIP4, ENSG00000213770, ZNF833P,
IL12RB1, LINC00856, SLC16A8, TCP1P3, ABCA3, MRPL21, ENSG00000259066, PAPOLB, PARG, KLHL3, ENSG00000254732, UXT-AS1, ENSG00000205716, ENSG00000179342, MGAT2, ACSF2, CIP2A, ENSG00000263366, HOPX, LINC01467, TUBB3, ENSG00000273784, SRA1, URB2, AC106886.3,
ENSG00000259003, TAFA2, SPRING1, PITPNA-AS1, MYO18A, RN7SL634P, E2F7, PANK3P1, ZNF234, ZNRD2, HGD, CILP, ZNF140, Z98752.4, AMANZI, CCL17, AL391069.3, HID1, H2AC17, KLK15, AP001775.2, TRIAP1, ENSG00000252410, HINT1, AC078852.1,
VPS4A, ENSG00000258465, CD151, AC084082.1, ADAMTSL4-AS2, LINC00347, AC022726.2, CABP1-DT, MMS19, HLX-AS1, H2AZ1, SBNO2, FLOT2, ENSG00000267121, UQCRHL, DEF6, ENSG00000229590, CSE1L, AL442125.2, SMIM15, MCOLN1, CSTA, TBC1D16, PAQR5, AFAP1L1,
METTL17, NFE2L2, MAST4, ENSG00000229921, AP001453.1, TMEM120B, ENSG00000282836, ENSG00000250900, ENSG00000214190, GPATCH2L, ITGB7, H2AC25, ENSG00000272195, TSKU-AS1, AC008443.3, FANCM, ENSG00000232203, ENSG00000236615, ENSG00000237797, IGLV7-43, EFTUD2, LRP4, ERCC6L, MED13L, ENSG00000224307,
LAIR2, SAMD13, FGF14-AS2, RAB6A, NR2F2-AS1, EXOC8, ENSG00000250538, SLC2A3, SOBP, CCDC8, CILK1, ENSG00000279306, IQCC, LINC02506, AC027031.2, EIF4EBP1, PSMD14, PDAP1, ELL, CDH16, ENSG00000253182, RHOT1, POU2AF1, AC000067.1, AC003070.1,
TNIP1, ENSG00000251508, RC3H1, ATAD2, ENSG00000254893, ITGA6, LCP2, PDZD2, ENSG00000280238, AP003419.3, TRAM1, HCST, PODNL1, ENSG00000265451, RALGAPA1, NRG1, LOC100129616, SDC4, RNF144B, SBF1, CPLX2, IGBP1, ANKRD34A, C19orf81, TBX21,
CHAF1A, H2BC7, ADRA2A, ENSG00000273167, LINC01451, ZNF516-DT, ENSG00000226557, LMX1A, ZNF423, BBC3, OPRK1, CCT7, PTGR2, SSBP4, ENSG00000270780, CATSPERG, ENSG00000259707, COL24A1, ATP11B, CDK6, GPR78, CCDC17, HMBOX1, GGA3, RNMT,
AC087623.2, ALDH1B1, ENSG00000234518, AL132711.1, AP001189.3, TAF15, TXNDC15, MTCO2P32, RPL13P5, MIR548AL, TMEM14B, ENSG00000259592, FLG-AS1, RNU6-26P, Z99572.1, NDUFC2-KCTD14, APOBEC3D, AC026469.1, ENSG00000260109, CACYBPP3, SH2B3, MEIS2, AC020934.2, ENSG00000218502, PAN2,
HEATR5B, TK1, SCAPER, LOC124901051, ENSG00000255439, KCTD13, AHSA1, DIRAS2, AL021878.2, NPLOC4, ENSG00000251111, GCAWKR, AL034349.1, GEMIN4, B4GALT2, CSMD1, CCDC126, ATCAY, ENSG00000258463, SQLE-DT, ENSG00000178882, CPNE9, GALNT3, AC020900.1, ITPR2,
TMEM229B, ADAMTS16-DT, ENSG00000264443, ARL4D, MDGA1, LOC100288123, SMIM2-AS1, S100A12, LYZ, CTSV, LINC00926, HOXD3, GK3, PIH1D1, LINC01191, ENSG00000230337, MED28-DT, MIR375, AC025280.1, GNA13, HILPDA-AS1, ZMYM2, MCM8, CLEC4D, ENSG00000223791,
ENSG00000253477, SNHG25, RNU6-435P, ENSG00000282718, MBD1, ENSG00000228218, RPS21-DT, LLGL1, SOCS3, TRMT1L, SLC7A8, PRKAR1B, PHKA2, PKNOX1, TIMM10B, CEACAM3, ADK, CKAP2-DT, DDX39A, CCDC43, ENSG00000227634, LINC01871, TFAP4, SP100, H2AC12,
INO80D, LOC400622, TRBV4-2, PRAME, TOX2, BTG2, PADI1, AC018653.3, AC008608.2, SDHAF2, ENSG00000271711, ELK4, SNORA75, ENSG00000254223, LINC01395, MOSPD3, RAD21L1, POLE, AC010997.3, MIR4746, UNC5D, FOXK2, LOC105372725, MGAT5, EOLA2,
EPSTI1, RGPD2, SIGLEC11, AL500522.1, SERINC4, VWA3B, GCLC, ENSG00000259867, PLA2G12A, MRGBP, IDE, AC007292.3, ENSG00000172186, SRRM3, PRKN, ENSG00000253688, OIP5, STEAP2, MAPT, FUNDC2, SLX4IP, ZNF549, AL022315.1, ENSG00000250986, TLE4,
BTRC, PPP4R1, PGD, ENSG00000279753, ENSG00000272297, ENSG00000232783, CCDC71, ENSG00000267858, AC039056.2, TMEM175, FOXI1, AC099541.1, CTNS, FBXL5, DHRS2, LNCOC1, SERPING1, HSPA12A-AS1, ANK3, AGAP2-AS1, FAM76AP1, ENSG00000260036, ZNF493, CPSF6, LOC124903670,
IL9R, ENSG00000267760, CA4, MICU2, ENSG00000262636, AK4, AC105105.4, RPS2P5, ENSG00000242992, PLPPR1, ENSG00000267642, LINC01194, LOC124903629, UQCC4, AL031848.1, NOL7, MIR328, CETN1, ZNF142, RDX, ATXN2L, ENSG00000266575, RAP1GDS1, TRPV4, ENSG00000145075,
AL162591.2, NRG1-IT1, SERHL2, AC078909.1, LINC02381, TMEM131L, CELF2, SERTM1, B4GALT7, ENSG00000269019, ACTR1B, IL10RB, RNU6-765P, SIGLECL1, DES, LOC107984377, ZNF891, ABCC5, CHAT, PAPSS1, PDSS1, FAF2, CREB3, KPTN, PLEC,
IGHEP2, ENSG00000275609, ENSG00000271022, ADCY8, ENSG00000157306, ZNF850, EIF4A1, PPP1R27, RNU7-130P, ENSG00000235746, AC008735.4, ENSG00000261832, CYP7B1, LRP1, DNAJC11, CYP51A1, KMO, RPS15AP37, ENSG00000280129, SNAPC2, ENSG00000215165, SNAP29, VN1R28P, PXN-AS1, GACAT3,
ARHGAP11B-DT, MIR3621, SCAMP2, RPGRIP1, BEAN1-AS1, NEIL1, P2RX6, ALDH3B2, LINC00471, SLC45A3, ENSG00000226261, ZNF557, INPP4A, FOXK1, ING2, ENSG00000237864, C10orf88, LINC01303, FBXO45, STOML2, TNFRSF8, ITIH3, ENSG00000254010, LOC101928782, IGFL4,
LOC100420403, LOC124906209, ENSG00000064489, GALNT18, ENSG00000266473, PRANCR, ENSG00000250031, RASSF2, ENSG00000231243, EDRF1-DT, SNX5, HP, EIF2AK3, PHF7, MNS1, ECHDC1, AL450267.1, CMTM7, ENSG00000254067, VDAC1, AC079610.1, KRT18P20, ENSG00000223866, BRWD1P3, MPHOSPH9
